Organism: Homo sapiens
Source: MSigDB 2026.2.Hs, GO biological process

Members (1770):
AAMP, ABCC1, ABCC8, ABI1, ABI2, ABI3, ABL1, ABL2, ACAP3, ACE, ACKR2, ACKR3, ACKR4, ACTA2, ACTB, ACTBL2, ACTG1, ACTL8, ACTN4, ACTR3, ACVR1, ACVR1B, ACVR1C, ACVR2B, ACVRL1,
ADAM10, ADAM15, ADAM17, ADAM7, ADAM8, ADAM9, ADAMTS1, ADAMTS12, ADAMTS9, ADARB1, ADAT2, ADAT3, ADCY3, ADD2, ADGRA2, ADGRB1, ADGRE2, ADGRG1, ADGRG3, ADGRL3, ADIPOQ, ADIPOR1, ADORA3, ADRA2A, ADTRP,
AFDN, AGER, AGO2, AGR2, AGT, AGTR1, AGTR2, AIF1, AIMP1, AIRE, AKAP12, AKAP3, AKAP4, AKIRIN1, AKT1, AKT2, AKT3, ALOX15B, ALOX5, AMOT, AMOTL1, AMOTL2, ANG, ANGPT1, ANGPT2,
ANGPT4, ANGPTL3, ANKRD22, ANKS1A, ANLN, ANO6, ANXA1, ANXA3, AP1AR, APC, APC2, APELA, APOD, APOE, APOH, APP, APPL1, APPL2, ARF4, ARF6, ARHGAP18, ARHGAP24, ARHGAP35, ARHGAP4, ARHGDIB,
ARHGEF16, ARHGEF2, ARHGEF39, ARHGEF7, ARID2, ARID4A, ARID4B, ARL13B, ARMC12, ARMC2, ARMC3, ARPC2, ARPC3, ARPC5, ARPC5L, ARPIN, ARRB2, ARSB, ARTN, ASAP3, ASB2, ASCL2, ASTN1, ASTN2, ATM,
ATN1, ATOH8, ATP1A4, ATP1B2, ATP2B4, ATP5F1A, ATP5F1B, AUTS2, AVL9, AXL, AZU1, BAG4, BAIAP2, BAMBI, BBOF1, BBS1, BBS2, BBS4, BCAR1, BCAS3, BCL11B, BCR, BDKRB1, BEX4, BIN2,
BMP10, BMP2, BMP4, BMP5, BMP7, BMPER, BMPR1A, BMPR2, BRAT1, BRK1, BRMS1, BRMS1L, BSG, BST1, BST2, BTG1, C1QBP, C1QTNF8, C3, C3AR1, C5, C5AR1, C5AR2, CABS1, CADM1,
CADM4, CALCA, CALR, CAMK1D, CAMK2A, CAMK2B, CAMSAP3, CAPN7, CARD10, CARMIL1, CARMIL2, CARMIL3, CASP8, CASS4, CATSPER1, CATSPER2, CATSPER3, CATSPER4, CATSPERB, CATSPERD, CATSPERE, CATSPERG, CATSPERH, CATSPERQ, CATSPERT,
CATSPERZ, CAV1, CAVIN1, CBLL1, CCAR1, CCDC125, CCDC146, CCDC181, CCDC25, CCDC38, CCDC39, CCDC40, CCDC88A, CCK, CCL1, CCL11, CCL13, CCL14, CCL15, CCL16, CCL17, CCL18, CCL19, CCL2, CCL20,
CCL21, CCL22, CCL23, CCL24, CCL25, CCL26, CCL27, CCL28, CCL3, CCL3L3, CCL4, CCL4L2, CCL5, CCL7, CCL8, CCN1, CCN3, CCN4, CCNYL1, CCR1, CCR10, CCR2, CCR3, CCR4, CCR5,
CCR6, CCR7, CCR8, CCR9, CCRL2, CD151, CD177, CD200, CD200R1, CD209, CD24, CD248, CD2AP, CD300A, CD300H, CD34, CD4, CD40, CD44, CD47, CD63, CD69, CD74, CD81, CD9,
CD99, CDC42, CDC42BPA, CDC42BPB, CDH1, CDH10, CDH11, CDH12, CDH13, CDH15, CDH17, CDH18, CDH19, CDH2, CDH20, CDH22, CDH23, CDH24, CDH26, CDH3, CDH4, CDH5, CDH6, CDH7, CDH8,
CDH9, CDHR3, CDK1, CDK5, CDK5R1, CDK6, CDKL5, CEACAM1, CEACAM6, CELSR1, CEMIP, CEND1, CENPV, CEP128, CEP131, CEP43, CEP78, CEP85, CEP85L, CER1, CERS2, CFAP107, CFAP126, CFAP141, CFAP144,
CFAP157, CFAP161, CFAP20, CFAP206, CFAP210, CFAP251, CFAP276, CFAP43, CFAP44, CFAP45, CFAP46, CFAP47, CFAP52, CFAP53, CFAP54, CFAP58, CFAP61, CFAP65, CFAP68, CFAP69, CFAP77, CFAP90, CFAP95, CFAP97D1, CFL1,
CGA, CH25H, CHGA, CHRD, CHST2, CHST4, CIB1, CIMAP1A, CIMIP2A, CIMIP2C, CITED2, CKLF, CLASP1, CLASP2, CLDN1, CLDN19, CLDN3, CLDN4, CLDN5, CLEC14A, CLEC7A, CLIC4, CLN3, CLRN1, CLXN,
CMKLR1, CMTM1, COL1A1, COL3A1, COL5A1, CORO1A, CORO1B, CORO1C, CORO7, CORT, CPNE3, CRB2, CREB3, CRIPTO, CRK, CRKL, CRTAM, CSF1, CSF1R, CSF2, CSNK2B, CTNNA1, CTNNA2, CTNNA3, CTNND1,
CTSG, CTSH, CTTN, CUL3, CUL5, CX3CL1, CX3CR1, CXADR, CXCL1, CXCL10, CXCL11, CXCL12, CXCL13, CXCL14, CXCL16, CXCL17, CXCL2, CXCL3, CXCL5, CXCL6, CXCL8, CXCL9, CXCR1, CXCR2, CXCR3,
CXCR4, CXCR5, CXCR6, CYB5D1, CYGB, CYP1B1, CYP7B1, CYRIB, DAAM2, DAB1, DAB2, DAB2IP, DACH1, DAG1, DAPK2, DAPK3, DCC, DCDC2, DCHS1, DCN, DCX, DDIT3, DDIT4, DDR1, DDR2,
DDRGK1, DDT, DDX4, DEFA1, DEFA1B, DEFA4, DEFB1, DEFB103A, DEFB103B, DEFB104A, DEFB104B, DEFB109B, DEFB110, DEFB114, DEFB124, DEFB130A, DEFB130B, DEFB131A, DEFB133, DEFB4A, DEPDC1B, DGKZ, DISC1, DIXDC1, DLC1,
DLG5, DLL4, DMTN, DNAAF11, DNAAF2, DNAAF4, DNAAF5, DNAAF6, DNAH1, DNAH10, DNAH11, DNAH12, DNAH14, DNAH17, DNAH2, DNAH3, DNAH5, DNAH6, DNAH7, DNAH8, DNAH9, DNAI1, DNAI3, DNAJA4, DNAJB13,
DNALI1, DNER, DNHD1, DNM1L, DOCK1, DOCK10, DOCK2, DOCK4, DOCK5, DOCK7, DOCK8, DPEP1, DPP4, DPYSL3, DRC1, DRC10, DRC11, DRC2, DRC3, DRC4, DRC5, DRC7, DRC8, DRC9, DRD1,
DRD2, DSG3, DSG4, DST, DUOX1, DUOX2, DUOXA2, DUSP1, DUSP10, DUSP21, DUSP22, DUSP3, DYDC1, DYNC2H1, DYNLL2, DZIP1, EDN1, EDN2, EDN3, EDNRA, EDNRB, EFCAB6, EFCAB9, EFHB, EFHC1,
EFHC2, EFNA1, EFNB2, EFS, EGF, EGFR, EGR3, EHD4, ELANE, ELMO1, ELMO2, ELMO3, ELP3, ELP5, ELP6, EMC10, EMILIN1, EMILIN2, EMP2, ENAH, ENG, ENKUR, ENPEP, ENPP2, EOMES,
EPB41L4B, EPHA1, EPHA2, EPHA3, EPHA4, EPHA8, EPHB1, EPHB2, EPHB3, EPHB4, EPPIN, EPPK1, EPS8, ERBB4, ETS1, EVL, EZH2, F10, F11R, F2R, F2RL1, F3, F7, FADD, FAM107A,
FAM110C, FAM170A, FAM89B, FAP, FAT1, FAT2, FAT3, FBLN1, FBN2, FBXL13, FBXO5, FER, FERMT1, FERMT2, FERMT3, FES, FFAR2, FGF1, FGF10, FGF13, FGF16, FGF17, FGF18, FGF19, FGF2,
FGF20, FGF21, FGF22, FGF23, FGF3, FGF4, FGF5, FGF6, FGF7, FGF8, FGF9, FGFBP1, FGFR1, FGFR4, FGR, FIGNL2, FLNA, FLRT3, FLT1, FLT3, FLT4, FMN2, FMNL1, FMNL2, FMNL3,
FN1, FOLR1, FOXB1, FOXC1, FOXC2, FOXE1, FOXJ1, FOXN1, FOXO3, FOXO4, FOXP1, FPR2, FRMD5, FSCN1, FSCN2, FSCN3, FSHB, FSIP2, FSTL1, FUT1, FUT3, FUT4, FUT7, FUT9, FUZ,
FYN, FZD4, GAB1, GADD45A, GAPDHS, GARIN2, GAS2L2, GAS6, GATA2, GATA3, GBF1, GCNT1, GCNT2, GCSAM, GCSAML, GDF15, GDF2, GDNF, GFAP, GFRA1, GFUS, GIPC1, GJA1, GK2, GLI1,
GLIPR2, GLUL, GNA12, GNA14, GNAI1, GNAI2, GOLPH3, GP2, GPC1, GPC2, GPC3, GPC4, GPC5, GPC6, GPER1, GPI, GPLD1, GPM6A, GPNMB, GPR15, GPR15LG, GPR161, GPR183, GPR25, GPR35,
GRAPL, GRB7, GREM1, GRN, GSK3B, GSTP1, GTPBP4, HACE1, HAS1, HAS2, HBEGF, HCK, HDAC1, HDAC2, HDAC5, HDAC6, HDAC7, HDAC9, HEXB, HGF, HIF1A, HMGB1, HMGB2, HMOX1, HOATZ,
HOXA7, HOXB9, HPSE, HRAS, HRG, HSD3B7, HSP90AA1, HSPA5, HSPA8, HSPB1, HTN1, HTR2B, HTR6, HYAL2, ICAM1, ICAM2, ID1, IDH2, IER2, IFITM1, IFNG, IFT81, IGF1, IGF1R, IGFBP3,
IGFBP5, IGFBP6, IGSF10, IGSF8, IL10, IL12A, IL12B, IL16, IL17A, IL17RA, IL17RC, IL1B, IL23A, IL24, IL27RA, IL33, IL34, IL4, IL6, IL6R, ING1, ING2, INPP5F, INS, INSL3,
INSR, INTS13, IQCF1, IQGAP1, IQSEC1, IQUB, IRAK4, IRGC, ITGA1, ITGA11, ITGA2, ITGA2B, ITGA3, ITGA4, ITGA5, ITGA6, ITGA7, ITGAL, ITGAV, ITGAX, ITGB1, ITGB1BP1, ITGB2, ITGB3, ITGB4,
ITGB5, ITGB6, ITGB7, ITGB8, ITGBL1, JAG1, JAGN1, JAK2, JAM2, JAM3, JAML, JCAD, JMY, JUP, KANK1, KANK2, KCTD13, KDR, KIAA0319, KIAA0319L, KIF14, KIF20B, KIF26A, KIF2A, KIF9,
KIT, KLC3, KLF4, KLRC4-KLRK1, KLRK1, KNSTRN, KRIT1, KRT16, KRT2, KRT5, KRT6A, KRT6B, L1CAM, LAMA1, LAMA2, LAMA3, LAMA4, LAMA5, LAMB1, LAMC1, LAMC2, LCK, LCN2, LCP1, LDB1,
LDB2, LDHC, LDLRAD4, LEF1, LEP, LGALS3, LGALS8, LGALS9, LGALS9B, LGALS9C, LGMN, LGR6, LHX1, LHX6, LIMA1, LIMCH1, LMNA, LMO4, LOXL2, LPAR1, LRATD1, LRCH1, LRG1, LRP1, LRP12,
LRP8, LRRC15, LRRC23, LRRC46, LRRK2, LYN, LYST, LYVE1, LZTFL1, MACF1, MACIR, MADCAM1, MAFIP, MAGI2, MALAT1, MAP1B, MAP2K1, MAP2K3, MAP2K5, MAP3K7, MAP4K4, MAPK1, MAPK15, MAPK3, MAPRE1,
MAPRE2, MARK1, MARK2, MARVELD3, MAS1, MAZ, MBOAT7, MCAM, MCC, MCTP1, MCU, MDGA1, MDK, MDM2, MEAK7, MECP2, MEF2C, MEGF10, MEGF8, MEIG1, MEOX2, MERTK, MESP1, MEST, MET,
MGAT3, MGAT5, MIA3, MICALL1, MICOS10-NBL1, MIEN1, MIF, MIIP, MINK1, MIR1-1, MIR101-1, MIR10A, MIR10B, MIR126, MIR128-1, MIR129-1, MIR1290, MIR1298, MIR130A, MIR132, MIR133A1, MIR133B, MIR135B, MIR137, MIR138-1,
MIR140, MIR143, MIR145, MIR146A, MIR149, MIR150, MIR151A, MIR152, MIR15A, MIR15B, MIR16-1, MIR181A2, MIR181B1, MIR181D, MIR182, MIR185, MIR1908, MIR193A, MIR196A1, MIR199A1, MIR19A, MIR19B1, MIR200A, MIR200B, MIR200C,
MIR204, MIR205, MIR206, MIR208A, MIR20A, MIR21, MIR210, MIR212, MIR214, MIR218-1, MIR22, MIR221, MIR222, MIR223, MIR224, MIR2355, MIR23A, MIR24-1, MIR26A1, MIR27A, MIR27B, MIR296, MIR29A, MIR29B1, MIR29C,
MIR302C, MIR30A, MIR30C2, MIR31, MIR3173, MIR320A, MIR329-1, MIR335, MIR338, MIR342, MIR34A, MIR361, MIR362, MIR376C, MIR379, MIR410, MIR424, MIR448, MIR449A, MIR451A, MIR483, MIR487B, MIR491, MIR492, MIR493,
MIR494, MIR495, MIR497, MIR499A, MIR503, MIR505, MIR519D, MIR520D, MIR543, MIR551A, MIR588, MIR590, MIR638, MIR640, MIR665, MIR711, MIR885, MIR892B, MIR9-1, MIR92A1, MIR92B, MIR93, MIR939, MIRLET7A1, MIRLET7B,
MIRLET7F1, MIRLET7G, MISP, MITF, MKKS, MMP12, MMP14, MMP2, MMP7, MMP9, MMRN2, MNMIP1, MNS1, MOSPD2, MPP1, MRGPRX1, MRGPRX2, MRTFA, MSMP, MSN, MST1R, MSTN, MTA2, MTOR, MTUS1,
MYADM, MYCBPAP, MYCNOS, MYH9, MYLK, MYO18A, MYO1C, MYO1F, MYO1G, MYOC, MYOCD, NANOS1, NARS1, NAV1, NAV3, NBL1, NCK1, NCK2, NCKAP1, NCKAP1L, NDE1, NDEL1, NDNF, NDRG4, NEDD9,
NEO1, NEXMIF, NEXN, NF1, NF2, NFATC2, NFE2L2, NGFR, NHERF1, NINJ1, NIPBL, NKD1, NKX2-1, NME5, NME7, NME8, NODAL, NOG, NOS3, NOTCH1, NOX1, NR2F2, NR4A1, NR4A2, NR4A3,
NRCAM, NRP1, NRP2, NRTN, NSMF, NSUN7, NTF3, NTN1, NTN4, NTNG1, NTNG2, NTRK2, NTRK3, NUMB, NUS1, OCIAD2, OCLN, ODAD1, ODAD2, ODAD3, ODAD4, OGDH, OGT, OPHN1, OR51E2,
OXSR1, P2RX4, P2RY1, P2RY12, P4HB, PACRG, PACSIN2, PADI2, PAFAH1B1, PAK1, PAK2, PAK3, PAK4, PAK5, PALLD, PARD6B, PARP9, PARVA, PATZ1, PAXIP1, PDCD10, PDCD6, PDE4B, PDGFA, PDGFB,
PDGFC, PDGFD, PDGFRA, PDGFRB, PDLIM1, PDPK1, PDPN, PEAK1, PEAK3, PECAM1, PERP, PEX13, PF4, PF4V1, PFN1, PFN2, PFN4, PGAM4, PGF, PHACTR1, PHACTR4, PHB2, PHLDB2, PHOX2B, PHPT1,
PIERCE1, PIERCE2, PIK3C2A, PIK3C2B, PIK3C2G, PIK3CA, PIK3CB, PIK3CD, PIK3CG, PIK3R3, PIKFYVE, PIN1, PINK1, PIP5K1A, PIP5K1C, PIP5KL1, PITX2, PKN1, PKN2, PKN3, PLA2G1B, PLA2G7, PLAA, PLAT, PLAU,
PLCB1, PLCB2, PLCG1, PLCG2, PLEC, PLEKHG3, PLEKHG5, PLET1, PLG, PLK2, PLPP3, PLVAP, PLXNA1, PLXNA2, PLXNA3, PLXNA4, PLXNB1, PLXNB2, PLXNB3, PLXNC1, PLXND1, PML, PODN, PODXL, PODXL2,
POMGNT2, POPDC1, POSTN, POTEE, POTEF, POTEI, POTEJ, POTEKP, PPARD, PPARG, PPBP, PPIA, PPIB, PPM1F, PPP1R9B, PPP2R3A, PPP3CA, PRAG1, PRCP, PRDM14, PREX1, PRICKLE1, PRKCA, PRKCD, PRKCE,
PRKCI, PRKCQ, PRKD1, PRKD2, PRKG1, PRKX, PRM3, PRNP, PROX1, PRR5L, PRSS3, PRSS37, PRSS3P2, PRSS55, PRTN3, PSG2, PSMA1, PSMA2, PSMA3, PSMA4, PSMA5, PSMA6, PSMA7, PSMA8, PSMB1,
PSMB2, PSMB3, PSMB4, PSMB5, PSMB6, PSMB7, PSME3, PSME4, PTEN, PTGER4, PTGS2, PTK2, PTK2B, PTK6, PTK7, PTN, PTP4A1, PTP4A3, PTPN1, PTPN23, PTPRB, PTPRC, PTPRF, PTPRG, PTPRJ,
PTPRK, PTPRM, PTPRO, PTPRR, PTPRT, PTPRU, PXN, PYCARD, QRICH2, RAB11A, RAB13, RAB1A, RAB25, RAB40B, RAB40C, RAC1, RAC2, RAC3, RACK1, RADIL, RAP2A, RAP2B, RAP2C, RAPGEF2, RARRES2,
RASGEF1A, RBBP4, RBBP7, RCC2, RECK, RELN, RET, RFFL, RFX3, RGCC, RHBDF1, RHOA, RHOB, RHOC, RHOD, RHOF, RHOG, RHOJ, RIBC1, RIBC2, RICTOR, RIGI, RIN2, RIN3, RIPK3,
RIPOR1, RIPOR2, RNASE10, RNF20, RNF41, RNF7, RNH1, ROBO1, ROBO4, ROCK1, ROCK2, ROPN1, ROPN1B, ROPN1L, ROR2, RPS19, RRAS, RREB1, RSPH1, RSPH14, RSPH3, RSPH4A, RSPH6A, RSPH9, RTN4,
RUFY3, S100A11, S100A12, S100A14, S100A2, S100A7, S100A7A, S100A7L2, S100A8, S100A9, S100P, S1PR1, SAA1, SACK1D, SACK1H, SAP130, SAP30, SAP30L, SASH1, SAXO4, SBDS, SCAI, SCARB1, SCG2, SCN11A,
SCRIB, SCYL3, SDC4, SDCBP, SDCCAG8, SELE, SELL, SELP, SELPLG, SEMA3A, SEMA3B, SEMA3C, SEMA3D, SEMA3E, SEMA3F, SEMA3G, SEMA4A, SEMA4B, SEMA4C, SEMA4D, SEMA4F, SEMA4G, SEMA5A, SEMA5B, SEMA6A,
SEMA6B, SEMA6C, SEMA6D, SEMA7A, SEMG1, SEMG2, SEPTIN12, SEPTIN14, SEPTIN4, SERPINB1, SERPINE1, SERPINE2, SERPINF1, SFRP1, SFRP2, SH3BP1, SH3KBP1, SH3RF1, SH3RF2, SHH, SHROOM2, SHTN1, SIN3A, SIN3B, SINHCAF,
SIRPA, SIRT1, SIX1, SIX2, SIX3, SKI, SLAMF8, SLC12A2, SLC22A16, SLC26A5, SLC8B1, SLC9A1, SLC9B1, SLC9B2, SLIT2, SLK, SLURP1, SMAD2, SMAD3, SMAD4, SMAD7, SMCP, SMIM22, SMO, SMOC2,
SMURF2, SNAI1, SNAI2, SOCS7, SOD2, SORD, SORL1, SOS1, SOX1, SOX10, SOX18, SOX8, SOX9, SP1, SP100, SPACA9, SPAG8, SPAG9, SPARC, SPATA13, SPDL1, SPEF1, SPEF2, SPEM1, SPEM3,
SPHK1, SPI1, SPINT2, SPMIP10, SPMIP11, SPMIP6, SPMIP8, SPMIP9, SPN, SPNS2, SPOCK1, SPOCK2, SPOCK3, SPRED1, SPRY2, SRC, SRCIN1, SRF, SRGAP1, SRGAP2, SRGAP2B, SRGAP2C, SRGAP3, SRP54, SRPX2,
SSH1, SST, ST3GAL4, STAP1, STARD13, STAT3, STAT5A, STC1, STK10, STK24, STK26, STK39, STK4, STX4, SUDS3, SULF1, SUN1, SUN2, SVBP, SWAP70, SYDE1, SYDE2, SYK, SYNE2, SYNJ2BP,
SYNPO2, TAC1, TAC3, TAC4, TACR1, TACR2, TACR3, TACSTD2, TAFA4, TALAM1, TAOK2, TBC1D21, TBC1D24, TBCCD1, TBX1, TBX21, TBX5, TBXA2R, TCAF1, TCAF2, TCP11L2, TEK, TEKT1, TEKT2, TEKT3,
TEKT4, TEKT5, TEKTIP1, TEKTL1, TERT, TESK1, TET1, TEX101, TGFB1, TGFB2, TGFBR1, TGFBR3, TGFBR3L, THBS1, THBS4, THY1, TIAM1, TIMP1, TIRAP, TJP1, TLE6, TMEFF2, TMEM102, TMEM18, TMEM196,
TMEM201, TMEM217, TMEM232, TMIGD1, TMIGD3, TMSB10, TMSB15A, TMSB15B, TMSB15C, TMSB4X, TMSB4Y, TNC, TNF, TNFAIP1, TNFAIP6, TNFRSF11A, TNFRSF14, TNFRSF18, TNFSF11, TNFSF12, TNFSF18, TNN, TNP1, TNR, TNS1,
TOR1A, TP53INP1, TPGS1, TPM1, TPPP2, TRADD, TREM1, TREM2, TRIB1, TRIM32, TRIM46, TRIP6, TRPM2, TRPM4, TRPV4, TSPO, TSSK4, TSSK6, TTBK2, TTC12, TTC21A, TTLL1, TTLL3, TTLL5, TTLL6,
TTLL8, TUBA1A, TUBA3D, TUBB2A, TUBB2B, TUBB4B, TUBGCP2, TWIST1, TWIST2, TXNDC2, TYRO3, UBE2I, ULK4, UMOD, USP17L2, USP33, USP45, USP9X, USP9Y, VANGL2, VASH1, VAV1, VAV2, VAV3, VCAM1,
VCAN, VCL, VDAC3, VEGFA, VEGFB, VEGFC, VEGFD, VIL1, VRK1, VSIR, VTN, WAS, WASHC1, WASL, WDR1, WDR62, WNK1, WNT4, WNT5A, WNT5B, WNT7A, WWC1, WWC2, WWC3, XBP1,
XCL1, XCL2, XCR1, XG, YES1, YIF1B, YTHDF3, ZAP70, ZC3H12A, ZEB2, ZG16B, ZMIZ1, ZMYND12, ZMYND8, ZNF268, ZNF304, ZNF580, ZNF609, ZNF703, ZP3

Set: GOBP_CELL_MOTILITY
cell motility
Exact source: GO:0048870
